frontometaphyseal dysplasia 1
Mus musculus, Alliance of Genome Resources disease annotations

A frontometaphyseal dysplasia characterized by generalized skeletal dysplasia, deafness, and urogenital defects that has material basis in homozygous or hemizygous mutation in FLNA on chromosome Xq28.

Identifier: DOID:0111786
Synonyms: FMD1
Parent terms: is a X-linked recessive disease; is a frontometaphyseal dysplasia
Evidence codes: IEA electronic annotation

Associated genes (1):
- Flna (filamin, alpha): implicated via orthology, IEA based on FLNA (Hsa)
